# cell surface receptor protein serine/threonine kinase signaling pathway

Organism: Macaca mulatta
Source: Gene Ontology annotations
Aspect: biological process
Evidence codes: IBA biological aspect of ancestor; IEA electronic annotation

The series of molecular signals initiated by an extracellular ligand binding to a receptor on the surface of the target cell where the receptor possesses serine/threonine kinase activity, and ending with the regulation of a downstream cellular process, e.g. transcription.

Genes annotated directly (2):
- BMP3 (bone morphogenetic protein 3): involved in, IBA; IEA
- GDF10 (growth differentiation factor 10): involved in, IBA; IEA

Genes annotated directly: involved in, IEA (15):
ACVR1, ACVR1B, ACVR1C, ACVR2A, ACVR2B, ACVRL1, AMHR2, BMPR1A, BMPR1B, BMPR2, GDF5, LOC100427419, RUNX2, TGFBR1, TGFBR2

Genes annotated directly: involved in, IBA (11):
- GDF15 (growth differentiation factor 15)
- AKAP3 (A-kinase anchoring protein 3)
- GDF9 (growth differentiation factor 9)
- BMP15 (bone morphogenetic protein 15)
- INHA (inhibin subunit alpha)
- AKAP11 (A-kinase anchoring protein 11)
- AKAP4 (A-kinase anchoring protein 4)
- INHBC (inhibin subunit beta C)
- INHBB (inhibin subunit beta B)
- INHBA (inhibin subunit beta A)
- ECSIT (ECSIT signaling integrator)

Further genes annotated to more specific terms (104):
BMP6, BMP2, ADAM9, SCUBE2, SMAD4, BMP8B, TMEM119, FOXH1, MSTN, SRC, DLX5, FOS, RGMB, SCUBE1, DLX3, JUN, GDF2, LOC699676, SCUBE3, TMEM100, COL3A1, EID2, GDF6, FERMT2, TGFBR3,
BMPER, HIVEP1, HIPK2, WFIKKN1, SMURF1, BMP5, SMAD2, GDF7, ARRB2, NFIA, MEGF8, BMP7, WFIKKN2, NOG, SMAD5, MAPK3, SMAD1, ATF2, TGFB2, AMH, TGFBR3L, APPL1, ITGB5, WWTR1, USP15,
PXN, SMAD9, ZYX, SMAD7, LOC709988, PTPRK, LRRC32, RGCC, CDC45, LTBP2, LTBP3, CITED2, TGFB1, GCNT2, HFE, ENG, TGFB3, FBN3, CCN3, GDF3, STAT3, BMP10, DAB2, PDCD4, LOC718677,
BMP4, SPI1, HJV, ZFYVE9, USP9X, SACK1G, MAGI2, COL1A2, SMAD6, RBPMS, DUSP22, CDH5, FSHB, APPL2, CHRD, HPGD, ZMIZ1, CRIPTO, NODAL, GDF11, SMAD3, RGMA, CFC1, SLC39A5, GDF1,
SIRT1, NLK, DDX5, LOC697008

Identifier: GO:0007178
Synonyms: transmembrane receptor protein serine/threonine kinase signalling pathway
Parent terms: is a enzyme-linked receptor protein signaling pathway
Child terms with annotated genes: SMAD protein signal transduction (17); transforming growth factor beta receptor superfamily signaling pathway (114); anti-Mullerian hormone receptor signaling pathway (5)
